Set: MP_ABNORMAL_NODOSE_GANGLION_MORPHOLOGY
Species: Mus musculus
Database: MSigDB 2026.2.Mm, Mammalian Phenotype Ontology
Description: any structural anomaly of the large group of sensory neuron cell bodies, anterior to the jugular vein, associated with the vagus nerve (tenth cranial nerve)
Exact source: MP:0001087

Members (13):
- Bdnf (brain derived neurotrophic factor)
- Chrd (chordin)
- Chtop (chromatin target of PRMT1)
- Erbb3 (erb-b2 receptor tyrosine kinase 3)
- Gfra1 (glial cell line derived neurotrophic factor family receptor alpha 1)
- Nrg1 (neuregulin 1)
- Ntf3 (neurotrophin 3)
- Ntf5 (neurotrophin 5)
- Ntrk2 (neurotrophic tyrosine kinase, receptor, type 2)
- Ntrk3 (neurotrophic tyrosine kinase, receptor, type 3)
- Phox2a (paired-like homeobox 2a)
- Phox2b (paired-like homeobox 2b)
- Sox10 (SRY (sex determining region Y)-box 10)
